Disease: autosomal dominant intellectual developmental disorder 72
Species: Homo sapiens
Database: Rat Genome Database disease ontology annotations
Description: An autosomal dominant intellectual developmental disorder characterized by developmental delay, predominant speech delay, autistic or attention-deficit/hyperactivity disorder features, overfriendliness, generalized hypotonia, overweight/obesity, and dysmorphic features that has material basis in heterozygous mutation in the SRRM2 gene on chromosome 16p13.
Identifier: DOID:0061045
Synonyms: intellectual developmental disorder, autosomal dominant 72; MRD72
Parent terms: is a autosomal dominant intellectual developmental disorder
Evidence codes: IAGP association of genotype and phenotype

Genes annotated directly (1):
- SRRM2 (serine/arginine repetitive matrix 2): IAGP from ClinVar; IAGP from OMIM; IAGP from ClinVar PMID:25741868; 1 more
